Organism: Mus musculus
Source: miEAA, miRTarBase mature

microRNAs (6):
- mmu-miR-452-5p
- mmu-miR-466d-5p
- mmu-miR-466i-5p
- mmu-miR-466k
- mmu-miR-466l-5p
- mmu-miR-686

microRNA set: Rsph4a
